# maintenance of cell polarity (GO:0030011)

Organism: Drosophila melanogaster
Source: FlyEnrichr library GO Biological Process GeneRIF Predicted zscore
Set type: genes predicted for the term from their co-expression with genes already linked to it

Genes (16):
EcR shg Wnt5 Cap-H2 Pc ed CtBP Tollo kug S6kII N AGO1 sdk sli psq PlexB
